Phenotype: altered level of stress responsive gene mRNA during vegetative growth
Species: Schizosaccharomyces pombe
Database: PomBase single-locus phenotype annotations
Description: A cell phenotype observed in the vegetative growth phase of the life cycle in which the amount of one or more messenger RNAs that are normally expressed during a cellular response to stress measured in a cell differs from normal (i.e. is higher or lower than observed in wild-type cells during vegetative growth).
Identifier: FYPO:0004363
Synonyms: abnormal level of stress responsive gene mRNA during vegetative growth; altered level of cellular response to stress responsive gene mRNA; altered level of stress responsive gene RNA during vegetative growth; altered level of stress responsive gene transcripts during vegetative growth; altered mRNA level of stress responsive genes during vegetative growth
Parent terms: is a altered RNA level during vegetative growth
Child terms with annotated genes: increased level of stress responsive gene mRNA during vegetative growth (18); decreased level of stress responsive gene mRNA during vegetative growth (2); altered level of osmotic stress responsive gene mRNA during vegetative growth (1)

Genes whose perturbation gives this phenotype (5):
- fcp1 (RNA polymerase II CTD phosphatase Fcp1): fcp1-R223K (amino_acid_mutation, Not assayed or wild type, transcript expression level) PMID:19366728
- fkh2 (DNA-binding forkhead transcription factor Fkh2): fkh2delta (deletion, transcript expression level) PMID:15195092; fkh2+ (wild_type, Overexpression, transcript expression level) PMID:15195092
- phx1 (DNA-binding transcription factor, stationary phase-specific Phx1): phx1delta (deletion, transcript expression level) PMID:25102102
- cbf11 (DNA-binding transcription factor, CBF1/Su(H)/LAG-1 family Cbf11): cbf11delta (deletion, transcript expression level) PMID:26366556
- cbf12 (DNA-binding transcription factor, CBF1/Su(H)/LAG-1 family Cbf12): cbf12+ (wild_type, Overexpression, transcript expression level) PMID:26366556

Further genes annotated to more specific terms (21):
abo1, ago1, atf21, bag101, clr4, dcr1, eca39, ecl1, ecl2, ecl3, mak1, myo1, opi10, pht1, ppr10, rdp1, ssu72, swd22, xap5, yta12, zrt1
